Organism: Homo sapiens
Source: miEAA, GO Annotations indirect mature

microRNAs (6):
hsa-miR-1260b hsa-miR-192-5p hsa-miR-215-5p hsa-miR-30c-1-3p hsa-miR-331-3p hsa-miR-488-3p

microRNA set: iron ion import across plasma membrane (GO:0098711)
